NR5A2 (nuclear receptor subfamily 5 group A member 2)
Homo sapiens, ChEA3 tissue library, brain

Content: genes co-expressed with the factor in samples of this tissue

Co-expressed genes (300):
LY6L GABRE CTCFL TCF23 POMC NANOG AMD1P4 SEC14L6 UTS2 EPHA1 GALR1 TNFRSF9 PRRG4 SH2D3A ZFP42 PKD1L2 PDE6A SPN SST MARCKSL1P2 UGT2A1 GGT6 PLIN5 SACK1F F2RL3
C5AR2 IL12RB1 IKZF3 CFAP107 CA5A KCNA7 SLC9A4 EFCAB3 NIBAN3 TRA2A RP11-386I23.1 GCNT3 PTPN7 CRX PIGR VAT1L SULT2A1 RP1-296G17.3 RP11-286N22.8 USHBP1 ZBTB8B LAT2 CCDC38 RP11-490K7.4 TMEM236
NPFFR1 CRIPTO TMEM213 RP11-307A17.2 CASP10 COLEC11 RP11-1016B18.1 FCAR ZNF793 OLFML2A SLC15A1 HELB PTGIR CLEC7A ORC6 RP11-568K15.1 OTUD6A CLLU1 SLC5A1 TRIM73 C6orf132 NCMAP TCN1 GIPR MLANA
APELA AP006285.1 AP006285.2 TMPRSS11B ATP8B3 RP11-15G8.1 RP11-749H20.3 ZNF843 ZNF665 ZNF8 BEND2 RPL7 AC066615.1 RP11-515E23.1 NLRP12 RP5-1000K24.2 SCIN HERC2P5 HERC2P8 SLFN12L HCAR1 PTBP2 CIROZ SLC30A2 DYNAP
OCLN SAMD5 TRIM72 RNF125 AC109486.1 SLC23A3 ZNF738 DUOX2 SLC25A45 PNLIPRP1 YWHAQP5 GSDMA NMNAT1 TNFAIP8 NCKAP1L PABPC1P11 LINC02898 RIPPLY3 AC156455.2 LPAL2 POTEH RDH16 FBXO48 CTC-281F24.3 CRHBP
MEFV NECTIN4 FCRL2 CYP4F8 XDH CEP95 MRPL42 CTD-2206N4.4 AC109829.2 ANKS4B BTBD19 CASP14 MOCOS CTD-2311M21.2 ZNF561 MRLN ZC3H11D WDR82P1 KCNJ5 CCN5 COX18 TMEM68 KCNG4 DFFB LILRA2
LRRC74B HSD17B13 CYP27C1 CEACAM1 KIR3DX1 AP1S3 C6orf141 FER1L4 TMC4 DELEC1 OLA1P3 ANKLE1 MTFMT MYOM3 TXK CTD-2554C21.2 CABP4 XPNPEP3 FUT1 MRPS17P1 ZNF716 RP11-229P13.2 ARL17B KLHL33 XKR5
ZNF286A MAGEA10 AC016142.1 AC104981.1 AL133335.1 FER1L5 TSPAN10 RP11-169L17.3 APOBEC3G TMPRSS4 ARID2 FHDC1 AL354828.1 CTRC AC016712.1 ITK AC111200.2 SFTPB SAG SIGLEC11 TLCD2 RASGRP4 MDS2 ZNF556 ADNP
SSR1 LYL1 RP11-153M7.3 CATSPERG HSD17B7 AL137860.1 TMEM154 MS4A10 SH2D6 MTPAP AASS ZNF487 PAN3 KLRD1 VENTX TOGARAM2 OR7D2 IFT88 RP11-44F14.1 TSLIG3C LDHAL6CP TMEM105 MDM4 ZNF557 ASZ1
PDE4C C4orf36 SDR42E1 CLNK ZKSCAN3 MYCBPAP MEIOC C5AR1 RP5-862P8.3 SPIB MPZ CBLB MTF2 LYN PRDM14 IAH1 GYG2P1 LRRC10 MMS22L SHISAL2A KLRK1 CNOT9 TP53 RP11-266I3.1 LANCL3
RP11-762H8.2 KLF2P4 AC008810.1 AL135745.1 TFAP2C CTC-543D15.1 PRDM7 NUGGC SLC36A2 RP11-10O17.1 C4BPB DRGX CCL16 IDO2 TSLIG1 CCNC CA6 KLHL6 STMND1 ATP6V0A2 TAF8 TNS4 C1orf167 HPSE RP11-231P20.6
HYAL4 BCL2L15 RP5-1198O20.5 TECRL OR51E2 LDHC CNKSR3 SPATA31C1 FGD2 AICDA CFAP69 PCDHA9 PARP15 TMEM156 FKBP9P1 SNTN KCP GABPB2 UNC45B SEC14L3 ZNF674 SLC6A14 SOX11 NR6A1 AL365202.1
